spleen (part 1 of 2)
Homo sapiens, Harmonizome dataset GTEx Tissue Gene Expression Profiles

A highly vascular ductless organ that is located in the left abdominal region near the stomach or intestine of most vertebrates and is concerned with final destruction of red blood cells, filtration and storage of blood, and production of lymphocytes. (BRENDA Tissue and Enzyme Source Ontology, BTO_0001281)

Set type: tissue
Association: gene-tissue associations by differential expression of gene across tissues
Measurement: gene expression by RNA-seq

High expression (4110):
ITGAD, SIGLEC12, AP5Z1, CD5L, IGHG4, NUP214, CDK2AP2P1, NOX5, ZNF707, DENND4B, AP2A2, NAIF1, ZGPAT, STAB1, STAB2, ZKSCAN4, CXCR2P1, HSPA8P14, OR5AK2, NOS3, CETP, AMDHD2, PPP1R35, SSX6P, POLE,
CALHM6, LRTM1, DAXX, TBATA, RIMBP3B, TBC1D22A, MCOLN1, C1QB, ALDH16A1, CEPT1, LDLRAP1, SNX8, NOL9, RPL10P1, NDST2, HOMER3, CABP4, HEATR3, PTGER4P3, CCM2L, MYO5BP3, MYO5BP1, P2RY6, LIPA, TOR3A,
SLC9A5, SNORD14A, EXOC3L1, CTNNBL1, SENCR, C1QC, C1QA, CD72, TMSB4XP4, SPIC, KRT8P6, TRAPPC3L, CSF1R, KRT8P12, CCNQP3, CHMP6, ACKR5, NECAP2, NSUN5, C8orf58, RNF44, USF1, FGD2, FHOD1, DDX39A,
IGHGP, DCAF15, EIF4A1P1, FAM9C, MCM5, HBCBP, CARD9, FAAP100, CDCP2, LINC00395, MAGEC1, STRN4, PTPN18, TMEM51-AS1, ABHD17AP5, BTN3A2, VN1R105P, SNX18P15, USE1, ABHD17A, CRYBB1, LINC00977, BABAM1, CCDC22, MS4A7,
LILRA4, CD163L1, PPIAL4G, IKBKG, MEPCE, VCPKMT, ARHGAP17, GSDMD, RAG1, EPHA8, RNF4, OR5AN2P, CD1C, VCAM1, PTGER4P2-CDK2AP2P2, MAFB, ZNF101, GDPD5, HMG20A, CD79B, RPS4XP1, FAM110B, IL18BP, CARD16, TAFAZZIN,
KAZALD1, NLRC3, CD200R1, ARFRP1, HMOX1, ATP8B3, ABI3, UTP3, STX4, KLHDC4, NIBAN3, IGHG2, MTRF1L, DELE1, ADA2, RPUSD1, HAUS8, UBASH3B, IGKV2D-36, MARCHF1, SNORA10, CMC1, ARHGEF1, METTL18, INSL6,
FAM43A, TMUB2, ACRBP, CDC7, OR5AK3P, VAV3-AS1, URM1, NAGK, SUV39H1, KAZN, REX1BD, DAZAP1, WRAP53, CD8A, LILRB1, IRF3, CLDND2, TTC13, PPM1N, TKTL2, HSF5, AP1B1, DLEU7-AS1, SIGLECL1, ADAD2,
WDR37, ABT1, CD160, IGHG3, GPATCH3, ENTR1, PDE6G, MIR5090, NDOR1, CD4, SPATA13, ZBTB14, PARP1, ADAP2, BORCS6, IRF9, UNC93B5, POLR1H, BLVRA, TMC6, SNRPB, BTN2A1, MTA2, IGHG1, TEPSIN,
BATF3, TRAPPC14, DRAM2, ADGRE4P, PSPC1P1, GUSB, OTOA, GVINP2, GDPD2, CYP26C1, TLNRD1, TRADD, SYNRG, GCNA, EOMES, CARD8, TRIR, SAMD1, CDK2AP2P3, SWSAP1, PLK2, SP140L, UNC93B7, PAXX, SNORA64,
PWP2, PKN1, SNX2, EXO5, NAGPA, HTRA2, TIMCCP1, GGA3, DNAH8, TLX1, CD33, CHST12, IL10RB-DT, AK4P4, IGHV3-73, RNF126, UNC93B1, TTTY10, ABHD17AP4, CHMP7, FASLG, HYAL2, RIMBP3, TRGV5P, ZNF830,
TXNDC5, SOX5P1, POLR2G, MAP4K2, MITD1, NEFLP1, OR9G4, TLX1NB, ABHD17AP3, RENBP, HCG4P11, DSN1, ZC3H18, BTN3A1, XRCC3, RIPOR1, YIF1B, AUP1, MANCR, SEMA7A, P2RX5, CEP250, BAX, ZCCHC3, IKBKB,
MTHFD2P1, ZBTB39, LINC00618, QRICH1, HSPBAP1, OXLD1, PSMD13, CCR5, RNF34, ORMDL1, FES, CR2, CXCL13, TBCC, PCDH12, OTUD5, ADPGK, HLA-DOB, UBA3, NAA10, SLC2A6, PDE2A, MSX2P1, LILRB5, IFNL1,
IGHV3OR16-13, PLEKHO2, FAM78A, ENGASE, LINC01565, MIR4737, RP9, UNC93B2, GTSF1L, CD180, RPS6KA4, CCL24, TRGV1, NABP1, DNASE1L3, CRYGS, PSTPIP2, PARP10, RPL31P49, PDLIM2, CBFA2T3, RUFY1, ICAM2, IL10RA, MIR3667HG,
TMC8, DBR1, CDC37, OR5G5P, TRAF2, HLA-F, CNBD1, MAN2B1, SNRNP35, RPL7P56, ZNF557, CPVL, MS4A4E, APLNR, DDX41, OGFR, SAMD9L, BTN3A3, IFNAR2, SCARF1, DDX23, RTP4, AURKC, GRAP, BCL2L12,
GPR18, ETS2, VAC14, WRAP73, CAPN10, FLI1, ARRDC5, KEL, PLCB2, MYO9B, CCDC26, GAA, TAS1R3, CCDC32, MAD1L1, PIM2, APOBEC3D, IGLL3P, PARVG, CD84, SNORD125, ZNF200, ALKBH4, SH2B3, EXOSC1,
CCR6, IFFO1, POLR3K, SNX17, ASB9, C12orf42, EMID1, TCEANC, MIR589, TSPEAR-AS1, TIMD4, MIR4658, GZMK, SIGLEC7, MED15, PKD2L1, UBE2L6, KLRG1, CMKLR1, CFAP144P1, ARAP1-AS1, FANCG, GAB3, RNA5SP260, INSR,
CXCR6, DLL1, EWSR1, MIR5193, PRR34, ZNF341, CERKL, IGLV3-12, TRAPPC10, MCM7, PCDH17, PSMB8, GIMAP7, AIF1, MAP4K1, CASP10, ZNF316, NAPSB, DND1P1, SPNS1, XCL1, DUS2, CDK11B, ATP13A1, ARSA,
CHFR, MIR4517, SIGLEC22P, ARHGAP4, CRTC2, MTERF1, FAM32BP, METTL23, RNF135, TRMT1, ITPKB-AS1, TMEM156, TAF10, GRK2, LY96, BANP, ANKDD1A, SOWAHD, NDST1, LGMN, SIPA1, MS4A6A, FCMR, NFYC, POLM,
MFNG, CARD11, TRGV4, CD74, LINC00324, IFNG-AS1, FCRL3, IL12RB1, APBA3, LOXL3, ANXA2R, HCP5, DISC1FP1, ERAP2, HLA-DPB1, ZDHHC20P1, NTN4, C1RL-AS1, MAT2B, TAPBP, PRPF38B, TRIM65, TTI2, NUP42, TTC24,
PLCB2-AS1, MTO1, AKAP10, IGHV6-1, GNGT2, SNRPA1, HPS1, CNR2, BATF2, UBA7, TRIM11, SCIMP, TAP2, PLCXD1, PCNX3, LY86, SIGLEC8, RNF213, CHRM4, IGLV10-54, RPL21P110, ATG16L2, SH2D1A, PANK2, TOP3B,
ANKRD26P3, PLA2G7, MGAT1, ACSM4, KLRF1, TM4SF18, OR5AK4P, COLGALT1, LRWD1, IGLV1-50, JDP2, IL24, PLEKHG1, XCL2, RNF114, DCK, SP140, PPP6R1, PARP15, LTB, PPIAL4D, KLRC4-KLRK1, TELO2, PLEKHA2, PEAK1,
CXCL1, ZNF276, IGKV1-6, SPDYE6, MIR3064, HLA-DMB, CSNK1G2, PUS1, NPY1R, PROCA1, CD1D, RNF31, IRAK4, GCNT1P5, C6orf62, ADRA2B, ALYREF, ZNF589, NUP58P1, CPNE1, ANKLE1, BLVRB, NUDT1, CD19, IGHV3-47,
MYO5BP2, CD38, RELB, SHANK3, ZBTB17, C1orf174, PRKD2, CHMP4A, PTPRCAP, IRF8, AKAP17A, POLG, SNORA60, SNHG20, TARBP2, S100Z, AANAT, GPR33, BIRC6-AS1, IGBP1P1, PNPLA6, MIR3916, NOSIP, RGL2, LAMTOR4,
CLN6, FERRY3, PPIAL4A, IGKV6D-41, SNORD77, SCNM1, RHBDF2, BUB3, SAP25, HLA-DRB6, UBE2J2, ENTR1P2, APH1A, HLA-DOA, ZC3H12D, LINC00926, EHMT1, IGHM, GIMAP1, HMGN1P37, CXCL6, MRPL42P2, MLKL, NOTCH1, SNX18P25,
HECA, CCAR2, TMEM106A, SNORD57, RNF166, MEI1, PATL2, RASAL3, DTYMK, SAMD7, CD27, NLRC5, AIP, GSAP, SH3BP2, PRAMENP, RPL23AP12, SART1, IGHV4OR15-8, FKBP15, ST6GALNAC4, TCF3, MIR25, RPL7AP33, BTN2A2,
ARPC5L, GHDC, LYAR, RPIA, CD52, KIF17, RFX5, PPIH, IL9RP3, GIMAP2, MIXL1, TRMT2A, RNU5B-2P, NFATC2IP, CD68, HELZ2, RPL21P111, TYK2, H4C9, MRM2, MPP4, PP13004, GIMAP5, GYPE, IGHV4-34,
EGLN2, IGHJ5, MIR939, IL10, FCGRT, RETREG3, ZNF839, RPGRIP1, KRI1, NFKBIE, PLA2G2D, YJU2, TXK, POLA2, TRIM27, MILR1, MIR126, PRR5, GABRR2, PLD4, MIR1909, SIGLEC10, IGHV1OR15-3, NSL1, MIER2,
PRR14, GTF2B, ROBO4, KDM2A, PYCARD-AS1, VOPP1, TMEM259, CTC1, TRPC2, FCRL1, REXO1, LINC02860, ERCC5, DOCK8, NRROS, FAM187B, H2AB2, STRIP1, KLRC1, NFATC2, HMGN1P5, TNFRSF14, STAG3, IER5, ARMCX6,
UNC93B6, CHID1, HNRNPA1P70, ME2, PSME2P2, EDEM2, IGHV1-24, GPAT2, IRAK1, AKIRIN2, PCED1B-AS1, OR2AJ1, PSME3IP1, TNFRSF4, FAM193B, IGHJ4, SCN11A, KBTBD8, CASP2, PHETA1, IMP3, SHLD1, TRMT2B, CYTOR, TRGV3,
NUDT18, GIMAP8, MRPS18AP1, E2F4, NFKB2, TBCAP3, POU2F2, CTSC, CNEP1R1, DENND2D, SH3GL1P3, TMEM26, SLC25A53, SPNS3, IGLV3-21, RCSD1, SPSB3, UCP2, IGHV3-38, IGFLR1, ABRACL, DNAH1, SLC38A7, FAM153A, ZSWIM3,
GPR65, CIITA, RPL7P51, RGL1, NPM1P25, LAMTOR1, QTRT2, ZNF530, ISG20, C6orf47, HNRNPCP1, AP4B1, CD79A, FCGR3A, MIR142, TAF11, TNFRSF13C, CSTF2T, PGLS, CCDC18, CCDC200, RPL31P11, ZNF787, PAOX, EAF2,
PRR5L, ZRSR2, OAZ2, HLA-DPA1, HEATR9, TIGIT, RUBCN, CHTF18, LINC00861, IGLV9-49, IGHEP2, IFNB1, PARP12, IGHV3-33, DENND1C, CHCHD2P4, FCRLA, ATP5MC2P4, TTC9C, DTX1, PSME2, XKR6, TRDV1, DEFB123, IGKV3D-15,
RAB11FIP5, NCOA4, MICB, UBN1, RASGRP2, TLR10, MSL2, GUCY1B2, CCDC85B, ING3, EML4, IGLV2-5, CRYBA1, BANK1, IGHV3-74, POLD1, RFXANK, PLAU, ZMYM6, TRGV2, GIMAP4, CARS2, RUFY4, YY1P1, TENT2,
C13orf42, JARID2, LINC00528, ZMYND15, TMEM268, IGKV2-29, LAIR1, QPCTL, ZDHHC24, IGLV5-48, CCDC88C, RNGTT, TMEM60, ASH2LP1, VCPIP1, WDFY4, ACTR1B, CARMIL2, SLFN14, TEDC1, FAM117A, NAAA, RNASEK, CXCL12, TPP1,
OVCH1-AS1, MXD3, GPR34, MS4A6E, CCR2, NUDT17, CD320, RAB39A, SIRPG, CLEC4F, IGHV3-41, RNASET2, TRIM60P18, HENMT1, IL2RA, ZNF831, PPM1F, TEFM, LINC00494, SLAMF6, LINC00221, RASSF1, LSM6, GPR142, ING4,
BRD9, IL27RA, ZBP1, MS4A1, PPBPP1, TTC31, SSNA1, SIGLEC20P, IFI27, INTS15, MIR378I, SIGIRR, RHOH, SAFB, KLHDC7B, FCRL2, PRR33, LGALS9, NT5DC4, RPS12P20, ITGB2-AS1, TMPRSS9, PGBD2, NAA38, NSUN2,
RANBP1, ZNF18, GNB1L, DDOST, NUP50, UBASH3A, EML3, RAB42, INPP5D, IGKV4-1, IL34, SRSF10P1, IGHJ1, KLRB1, PWWP2B, VPREB3, FCRL5, NUDT22, HYAL1, CRIPTO, GTPBP3, METTL21A, CYBA, XCR1, ZNF80,
CDRT15P1, SSX5, COG4, ATP5MC1P4, IGKV6D-21, HLA-DPB2, IGLC5, HLA-DMA, PRDM15, CRLF3, BMP6P1, MS4A4A, KIR2DL4, SCAND1, RNASEH2A, WDR81, CD46P1, LILRB2, ATG3, RNU5B-3P, MIR1587, HNRNPA1P34, MIR5196, HLA-DPA3, DOCK10,
INO80C, CD163, LRCH4, YDJC, SETP5, ZNF780A, IRF5, PRDX2P4, RAB20, ZAP70, RBM4, INPP5E, PARP14, PPT1, ARHGDIA, PDCD1, TIPE1, BAK1P1, SHARPIN, SPTA1, GRN, ARAP1, VPS28, RC3H1, RPL29P30,
CARINH, MBD4, CXCR3, FLAD1, IGKV3-15, PAWRP1, CPLX3, CSK, SLAMF8, RPS3P6, IKZF1, TSEN54, TIFAB, IGHJ3, TRIM22, BRMS1, GIMAP6, TAS1R1, CXorf65, LINC00892, IKBKE, TBC1D10C, FAM238A, IGHV1OR15-1, CDK11A,
BLOC1S4, CCNJ, DCP2, NR5A1, MAP3K11, PSMB10, IGLV2-18, SEMA6B, GEMIN7, SPOUT1, LGALS8, IGHV4-28, PPP1R14BP2, SIT1, C16orf86, HLA-U, KANK3, IGKV2-30, IGKV2D-30, SEMA3D, PPP1R2P4, PRR25, RNA5SP111, RNASE6, LAX1,
SHISAL2A, LINC01619, LINC00582, NPM1P24, CCDC167, LINC00482, GZMA, ZNF885P, PSAP, TRAV1-2, IGKV2D-23, OVCH1, LEMD2, SLC35H1, CD244, LINC00623, HLA-DRA, TAF1C, SNORA2C, ZSCAN16, CUTALP, MIR106B, TCL1A, LY9, HCG25,
UAP1L1, IGKV3D-11, RAB35, IGKV2OR2-2, H2AB1, AKR1D1P1, MIR4672, MTMR14, TRBV23-1, RTCA, SPATC1, SH3BP5L, ZNF775, RUBCNL, CD22, MZB1, SPATA13-AS1, CIB3, SLC15A3, ABHD17AP6, ALKBH6, IGHV1-3, UPF1, RPL9P33, HMGB1P3,
RAE1, TTYH3, IGLV2-14, TDP1, STAP1, RNPEPL1, PTTG3P, C17orf67, CORO1B, SNORD45B, CCDC77, CXXC1, CTSZ, IFI44, MYBL2, PMF1, PLEKHG5, AIPL1, SCLT1, P3H2, ANTXRLP1, LSM7, HSPA8P16, RFC4, BTK,
RPA2, PDCD1LG2, CGAS, CBX4, MRGBP, TCL1B, IGLV1-62, AP4B1-AS1, IGHJ6, PPHLN1, TRIM14, IGHV4-55, TRAV40, SIGLEC5, DOK1, ZNF688, IGKV3D-20, TRBV6-4, UBLCP1, CAPN15, KCNT1, STARD3, ITGAL, MS4A14, TMSB4XP1,
SEPTIN4, POP4, LGALS8-AS1, CHKB, AIM2, PIH1D1, TRDC, TNFAIP8, CCDC88B, USF2, TIMELESS, NUP43, BCORP1, DDIAS, HLA-DQA2, UBL7, IGHV3-66, VMO1, TRGV8, RN7SK, IGLC7, MGME1, DNHD1, ZC3HC1, KIF4CP,
TWF2, CRYBA4, BLK, MIS12, TRAPPC5, SLX1A-SULT1A3, NLRP7, CD1B, HLA-DRB5, AOAH, ANGEL1, TRIM38, CXCR5, PTGER1, EHD1, KANSL1-AS1, TRERNA1, IGLJ3, IGKV1D-17, GBP5, GVINP1, SLC52A2, CD3D, CR1, HAUS1P1,
IGLV4-60, TRGV5, FIBP, GTSF1, CWC25, HVCN1, ANKRD13D, CDRT15, SMG9, QRSL1, PSMB9, ATF6B, YBX1P4, ARID1A, RUMY1, TMSB4X, MCM3AP-AS1, CWF19L1, CD6, SNAP23, AKNA, IGLV1-47, AK4P3, PSMA8, IGHV2-10,
HLA-DQB1, C18ORF21, TOR4A, MAPKAPK5-AS1, NCR1, TULP2, ANKRD20A19P, HGS, LINC00226, ARHGAP25, HNRNPH1, CLCN7, ADCY7, IGKV2-26, IGHJ2, APH1B, RNFT1P2, AHCYP1, GATAD2A, SERPINB6, USP30-AS1, BFSP2, MANBA, SLC25A19, DOK2,
NOS2P3, IGKV3-20, PTCRA, FTH1P22, LINC00426, IGHV3-53, RASSF5, MIR4732, NPM1P9, MIR5047, SLC44A2, KLRD1, AP2S1, KLHL6, IGHV2-70, FCGR2B, ZNF101P2, RPL6P8, TTLL8, RNU6ATAC4P, FCRL6, TRGV7, CYTH1, IGKV7-3, CUL9,
IGKV2D-29, PPP1R9B, IGHV5-78, PAX5, ADGRG5, NFATC1, TRAF3IP3, DBIP2, GAK, PPP1CA, IGKV1D-12, IGKV2D-18, AGO4, IL2RB, IGLV11-55, ZNF266, SLC38A11, LILRA1, CLEC12B, TBC1D27P, IGLV7-46, TRBC2, NFE2L3, SIGLEC17P, OCM,
CD69, GRASLND, TANGO2, SH2D3C, CHCHD7, RABEP2, FAM111A, NRBF2P2, TCIRG1, HMGA1P4, PDCD4-AS1, ADRA1B, NADK, GYG1P3, IGLV2-23, BAG6, HLA-DRB1, SNORA27, CLN8, PTMAP4, GOLM2P1, UNC13D, PCSK6, TNFSF8, ADGRE1,
SH3TC1, DPRXP4, RCC2, CD2, MAEA, SASH3, LAT, CNOT11, PTPN7, PITPNM3, GGNBP1, TNFRSF25, IGLV1-40, TMEM160, PTPN6, IGHV3-72, PHKA1-AS1, PALD1, PTBP1, IGHV3-52, ZNF587B, RPS15AP24, IGHV4-31, TSPAN32, DHX58,
IGLV5-37, ATM, LILRB4, DEF6, ETS1, OTUB1, TMSB4XP6, TMEM273, RBM17, KCNMB3, B2M, ZNF671, TRABD, FRMD8, CNPY3, ARL6IP4, GALNTL6, DNAJC9, CHAC2, IRF1, EIF1AD, NELFB, GMFG, FBRSL1, GABRR3,
VMA12, STING1, POLE3, PSMA4, FARSA, ZNF407-AS1, ZBTB6, CASP1, CD2BP2, SETX, ARPC1B, SRSF9, CD300LF, FZD8, TSPEAR-AS2, HLA-B, KLRC3, LSM10, RPL21P40, SLC35G5, POLR2CP1, KIR3DL3, IGKV1D-16, JAK3, CCR1,
GABPB1, IGHV2-26, SLC20A1P1, GPR171, CMTM7, HLA-A, HCLS1, GPR31, KRT18P57, LINC00562, DCAF7, SIGLEC18P, CHD1L, WSCD1, LINC00402, IGHV3-30, GAPT, DOCK2, IGKV6-21, NUP210, RBM22, RAD51D, IGHV4-59, B3GALT6, CD7,
LINC00944, CSNK1D, RINL, LCP2, THEMIS2, TMEM131L, VPS16, ITK, CSAG4, IGHV3-49, NOP56, CEACAM21, LSM2, IGHV1-17, ITGAE, IGKV1D-43, FAM30A, POU2AF1, ZNF317, OIT3, PIK3IP1, SIGLEC14, PIF1, BLNK, MIIP,
RNA5SP284, GMEB1, MGRN1, DUS1L, ZGRF1, DUSP22, TRGJ2, EBI3, CD3G, TAOK2, USP3, TMSB4XP8, DTX3L, ZNF319, GRK3, IGHV3-23, LINC00987, LRRC25, PYHIN1, TNFAIP2, FANCD2, TRAPPC6A, LINC02908, PSMG3, DNMT1,
NPAP1P4, NPL, TRAT1, CCL4L2, IGKV1-5, IGHV4-61, IGKV1-16, PIP4P1, IGKV1-39, IGLV6-57, IGKV3-11, BATF, RNASEH2B, CSF2RBP1, APOBEC3G, TMIGD2, HSPB1P2, TRAV26-2, PPIAP6, LINC00469, PZP2P, ADM5, PARP4P2, ERP29, ZNF384,
DPEP3, CCM2, SNORD86, IKBKGP1, SNHG11, IGKV2-28, IGHV3-20, IRF7, HMGB2P1, ANKRD10, RAB4B, MIF4GD, TRAV14DV4, STIM2, ARHGAP30, RPL21P123, IGLV1-36, BCAS4, CD86, FIG4, EED, MIR4313, TRGVA, MIR29B2, NFKBIB,
LINC00563, GPR55, LINC00677, ZNF746, MIR93, CASP16P, VRK1, CLEC9A, CYBB, FBXO6, CDK5RAP1, UBE2G2, LMAN1L, HSPA12B, SNORD35B, LAG3, JADE2, ACAP1, NCR3, CD247, LST1, NOX3, UNC119, PTGDR, TRGV6,
IGLV2-8, VHL, CD300C, MIR214, ZBTB3, EIF4BP5, SCGB2B3P, LSM3P2, LIMD2, TRDV2, NMRK1, ARPC3, KLHL17, VPS18, HK3, GFRA2, RPS29, VENTX, IGLL5, TBX21, CASP3, CROCCP2, MOB3C, RUNX3, CTDP1,
SPATA1, IGLC1, PCED1B, MYBL1, LARP1P1, C11orf21, RASIP1, KLHL18, CCND3, PF4V1, DNAJC4, LINC00421, OR7D2, EVL, ZC3H4, SH2B2, PEBP1P3, PHYKPL, SCML4, HEMGN, TBXAS1, NKX2-3, CCDC61, NETO2, CASP8,
FAM209B, GPX1, RAB32, CHODL, IGKV1-37, FERMT3, CD37, MXD4, PARP9, COMMD3, VPS29, GP9, ANKRD44-IT1, THOC6, CCNYL2, H2AZP3, MED10, LINS1, CCDC137, ABCG1, LINC00243, SCT, IFI35, IGHV1-14, PSMD10P1,
FMO7P, DPPA2P2, HMBS, FCER2, HNRNPA1P59, TSSK6, PTPN2P1, IGLJ2, EEF1A1P30, IGHV3-7, TBC1D25, ATP6AP1, SNAI3, PLCG2, SCARNA12, MIR181B1, TYMP, ADPRH, DDX12P, TNFRSF13B, COTL1, IGHD, P2RY8, H4C11, RMI1,
TAP1, IGLV2-11, PRTN3, C11orf71, GMIP, VAV1, NAGLU, HCST, SNX20, ITPKB-IT1, ST8SIA4, GOLGA5P1, SIGLEC9, ARHGAP45, IGHV3-15, IGSF21, ZBTB48, SKIC2, IGHV1-46, NOL8, TRBV4-1, CD300A, CENPT, TRPM2, PIGS,
ITGB7, CRIPTO3, RIGI, KNTC1, MIRLET7B, ZNF490, IGHV3-71, OR6N1, HFE, CD3E, SEMA4D, TRAV19, PIKFYVE, NAIP, STK10, IGLV4-69, IGKV1-8, NPY5R, PPBP, TASL, LPCAT1, ZNF865, NGLY1, LPXN, KLRC2,
HCG4P5, SPDYE3, IGKV2OR22-4, DHX37, RUMY2, LTO1, GYPA, ASB6, NCF1B, MX1, FAM229A, TRGV10, ZFYVE19, MCTP2, SAMD3, ELAC2, SCO2, RPL22L1, FAM124A, IGLC3, RAET1K, SNRPA, GRB2, MEN1, CA15P1,
KIF21B, DYTN, LMF1-AS1, ARPC4, E2F3, NIFKP3, UBE2Q1, QRSL1P2, PIK3CG, IST1, TAGAP, IGLC2, CICP27, PRICKLE4, PIK3R5, FRMD4A, IGKV1D-13, SP110, RUMY3, BRD7P1, IGLV3-22, CORO1A, TRAV36DV7, RGS19, CLEC17A,
C1QTNF1-AS1, NR1H3, TNFRSF9, IGSF6, P2RY13, COPS7B, FCHSD1, ARHGAP9, CFP, PNOC, GDF3, PSTPIP1, IRF2, SAP30BP, POGLUT1, SUGP1, IGLV3-17, PPIAP19, SYK, GIT2, ADGRE2, ACR, C14orf119, TMEM175, TRAV22,
IGKV2-40, IGKJ5, IGLC6, OAS2, GPR132, SLA, SPATA2, METTL4, GSTK1, ATOSB, SNX11, APOBEC3F, IGLV1-44, C5AR2, LILRA3, MERTK, NKD2, MED6P1, RPS18P1, FGD3, LPAR2, MPO, NCF1C, CCL4L1, GRINA,
CD5, PRSS57, CD48, IGLV1-41, CYTH4, RAB24, SNX5, ANTKMT, DPEP2, TRNAU1AP, FMNL1, CEBPE, VN1R110P, FOXP3, AIF1L, SLC9A8, IGLVI-63, NKX2-5, PF4, LCK, NME8, ACTBP8, ANP32A, PTPRC, ARL11,
STX10, MAP2K4P1, TRIM47, SOFU1, IGKV2D-40, TRBV6-1, CCL4, RPS20P14, CD53, S1PR4, RELT, IRAG2, TSPOAP1-AS1, RAC2, IGLV8-61, LILRA6, WAS, SIRPD, NCF4, NCF1, CDC37P1, IGLL1, MX2, PRF1, CKLF,
MIR4683, TRIM21, IL10RB, LYL1, IL23A, TRIM13, LAPTM5, IGLV3-10, ARHGDIB, LYN, GYPB, TFEB, CTSW, STYXL1, DOK3, SUMO1P1, CCDC166, HLA-C, MMP9, RGS18, ITGA4, CCDC38, GRK6, LINC00359, AHSP,
SMAP2, HCG27, BACC1, CEACAM4, GPSM3, LILRA2, PIK3CD, PGBD4, HCK, ZBTB46, TARS2, PIK3CD-AS1, NMI, CYBC1, RIN3, H2AX, BIN2, HBD, GZMM, MSL3, MYO1F, C1orf162, PRG3, ST20, SIGLEC16,
SLC12A9, TREML2, PPM1M, FRAT1, KLF1, ICAM3, PEAK3, FUT7, LAT2, MMP25, OAZ1, ADAM8, PHOSPHO1, XPO6, NFE2, RHOG, SHKBP1, RNASE3, C19orf38, NFAM1, TMEM248P1, ZDHHC18, LTA, IFIT1B, NKG7,
NLRC4, NLRP12, CST7, RNF149, CCR9, PGLYRP1, WDR53, PADI4, ABTB1, FPR1, LILRA5, CMTM2, TNFRSF10C, LILRP1, GTF2E1, CD226, LINC00852, PAN3, TSPO2, VSIR, FCGR3B, GCA, APBB1IP, HBM, C3orf86P,
PLEK, MOB3A, SELL, KIR3DL1, EFHD2, NARF, CXCR1, CAMP, CSF3R, SIRPB1, MTX1, FDXR, ARK2C, CSNK2B, CLEC4C, H3C2, TLR8, FLT1P1, SELPLG, IL17RA, ARRB2, MYD88, IGHV3-64, ALAS2, R3HDM4,
DDX60L, OR2L1P, WDR86-AS1, USP15, RASGRP4, YPEL3, TLR6, APOBEC3H, CIMAP1D, OR6S1, ITGB2, PSME1, RCBTB2P1, FCER1G, IGKV3D-7, SPTLC2, GZMH, TRDV3, CDRT15P3, LCP1, TNFRSF1B, EPX, MIR223, COX18, MEFV,
C8orf76, CNN2P1, STPG4, DDX11L10, PPP4C, RNASE2, RPS23P10, ZC3HAV1, C3orf62, SNORA56, PRMT2IP, CCL5, TACC3, CCDC12, KIR2DS4, TARM1, TSPAN16, TYROBP, MIR4730, CLEC4D, LINC01599, SPI1, FAM209A, FYB1, MED11,
PIK3R6, TRIM25, ZNF394, SIRPB2, VNN2, RPS24P17, KBTBD2, B4GALT3, OGFOD2, SLC17A9, KIR3DL2, BTN1A1, ZNF815P, SH2D2A, CCR12P, AZU1, EIF2S2P3, LINC00620, PROK2, RHEBL1, TRAPPC1, TREML1, LYPLA2, C16orf54, SLAMF7,
ZNF581, FOLR3, PHRF1, MIR671, BTLA, TRAC, IL18RAP, HMGB3P32, DEFA4, MNDA, CLC, JAML, BCS1L, ELL, FRAT2, USPL1, MS4A3, FAM174C, MEF2B, SDK2, ARHGAP19, IGLJ1, ELANE, ITGAX, FCN1,
FBRS, CEACAM8, TRBV24-1, CEACAM3, IGHV3-21, DERL3, U2AF2, LYVE1, IGLV3-19, TNF, FRZB, MYO1G, RPL28, PYCARD, ZNF160, SDHAF1, PILRA, IGHV4-39, TRAV5, SSTR2, S100A12, CEP131, WHR1B, KIR2DL3, ZNF467,
BEND2, HBA2, IGLV3-1, STK17A, IGLV3-9, PRADC1P1, HBA1, IL17C, CHST2, ADGRG3, MTND3P9, CXCR4, TRBV1, HBB, IGHV4-4, CPPED1, RBCK1, IGHV5-51, INTS9, IL15, CD27-AS1, ZNF195, IGHV1-67, FFAR2, DBNL,
LENG1, BORCS8, TEX22, LINC00937, DEFA3, CTDNEP1, THEMIS, ITGAM, PHTF2, CLEC4E, MIR3613, SELENOH, IL21R, LILRB3, MTMR1, FLOT2, CCL16, TREML5P, SIGLEC11, DTNBP1, NLRP9P1, MRC1, CPA5, WNT6, ATG10-IT1,
CLEC4A, CTSS, ZNF335, UBE2J1, CSNK1A1L, KIR2DL1, TRBV21-1, MED7, KIR3DX1, TBP, KIF19, CLECL1, ZPBP2, NOS2P2, NOP2, ABHD6, LIM2, IGHV3-65, ARPC3P2, SEPTIN7P8, NADSYN1, MPP1, CELA1, CCL3, OLA1P3,
MFSD12, ST3GAL2, OSTF1, CICP6, TRBV20-1, SBNO2, CNTRL, CTBP1, RRP7A, TRBV5-6, IGKV1OR2-1, FCHSD2, CD8B, GPR141, IGKV2OR2-1, HBG2, IFIH1, MSS51, PPCDC, FAM99B, FCGR1BP, RETN, PIK3AP1, IGKV2-24, PHF11,
TBC1D10B, SLA2, SDHAP3, MTRF1, CYP4F25P, ATP2A3, CITED4, IL2RG, GAS2L1, SLC25A45, GRAP2, PTK2B, IL16, TZMP1, DEFA1, MIR5001, SPMIP3, TGFB1, ORAI1, IGHV1-18, DLEU2, ALPK1, FGR, LYRM4, SNX18P23,
TLR1, KCNAB2, CLEC12A, OR2L6P, RPL13AP3, NCAPD2, SNORA5C, HMGN2P17, DPH2, CYB5R4, MICALL2, PMCH, IGLV3-13, LINC00951, TRBV3-1, ARL4C, H2BC27P, MAPK14, NCKAP1L, CCRL2, DHX16, IGHV3-13, TRAV12-2, CYRIB, TLR4,
IGKV5-2, TIMM17B, CD40LG, IGKV1D-33, PABPC1P1, MMP8, MIR1914, PPP1R18, DEFA8P, IGKV1-12, TRBV6-6, UMODL1-AS1, DCPS, BPI, KLF16, BTNL10P, TAF8, PHF5A, H3C11, RPS12P28, LYZL4, HLA-DQA1, HEXA, TREML3P, ISG20L2,
SF3B1, AP5B1, RNPEP, PPWD1, TEP1, GZMB, OR2L2, PREX1, RASL11B, HNRNPKP3, IGKJ3, RPUSD2, SMPD4P1, RPL34P17, RMDN2, LINC01547, TRAV20, SMCHD1, IGLV7-43, DNMT3A, HLA-DPA2, CD96, GOSR2, KIRREL3, FAM178B,
KIR2DP1, ARAP1-AS2, ATOX1, LINC00877, RPS7P3, TMEM81, CREG1, ZC3H3, GNLY, TRAV41, TMEM191A, AHRR, AGK, GPR82, CNOT6L, PRAM1, IL1R2, TRBV27, DPP7, MAX, ATXN2L, SLCO2B1, TFEC, COA1, EPB42,
FGF20, CLK2, M6PR, CCR7, RPL5P26, TRBV19, TRPV2, TRBV11-2, NUP93, TRBV2, PRIM1, TRBV29-1, CRABP1, GPR85, APOBR, NMUR1, AOAH-IT1, TRMO, IGKV1D-39, CLEC2D, RHOT2, MIR548D2, LINC00477, CHRM3-AS2, SIRT7,
TTC4P1, ZNF107, GFI1B, TAC1, MDS2, PCED1A, LINC00943, FKBP11, CARD19, SNORA41, IMPDH1, CCL3L1, RPL4P1, NCF2, USB1, RPL18P10, TRBV7-6, COX20P2, STAT2, SOAT2, SMARCD1, TRAV8-4, GGA1, GPR174, MIR3614,
CSAG3, DMRTC2, RNA5SP69, IGKV1D-8, STK4, VASP, IGHV1-69, KLHL14, PPIAP29, FLYWCH2, BCL2L11, HLA-F-AS1, SNRPC, SLC45A3, C1orf54, TRGJP1, IGKJ4, SLC7A7, LRRC74A, PGAM5, IGKV1-17, NIF3L1, FPR2, CDPF1, TCF19,
ZNF710, OSCAR, SCAMP2, OGT, PARP8, HDDC3, FCAR, CRHBP, MIR4688, CTLA4, DHX34, TBC1D9, RPS20P31, PIRAT1, CENATAC, ENTPD4, IDUA, MIR371B, DNLZ, XKR3, GRAPL, TRAV12-1, SAMSN1, TRAV4, SGSH,
IGHV3-16, INPP4A, GCC1, MTND5P5, RNA5SP67, TRBV5-5, CPLX1, MFSD2B, TRBV7-8, RPS23P9, HMGB2, IQSEC1, ARID3A, FAM13A-AS1, IGLV4-3, TMEM106C, TRAV29DV5, VPS33B, OR4C6, CICP23, PARG, RPL21P44, LINC00339, HMGB1P9, SERTAD3,
LY6G6F, MARCO, SFI1, LSP1, RN7SKP1, CR1L, TRAV12-3, PGAM4P1, TRBV28, STON2, CDK5R1, HNRNPA1P52, IGHV3-9, SKP2, PTAFR, ITGA2B, PDCL3P7, APOL3, PEX16, LINC00910, IGHV3-30-2, OR52K3P, LCN8, BCAR1, TRAV27,
CRTAM, ANAPC5, ADAR, C16orf78, LINC00839, ISG15, ATG4C, NHLH1, NOL12, SNRPG, STK11, ZBTB20-AS1, WASH4P, SRGN, IGHVIII-2-1, ANKRD20A12P, TREML4, XKR8, TINF2, GPX1P2, PTPN1, CLIC2, SSU72, EPSTI1, ZNF235,
TRBV5-1, INTS14, OVOL3, GPR84, MIR4763, CD300LB, AKAP8, GOLGA1, NBPF10, TRAF3, SPN, TRAV8-3, PELO, OR52N4, ANKRD55, SEL1L3, IGLV7-35, UTP6, OR10G2, SETDB2, NRG1-IT1, HBG1, NTMT1, B3GALT4, FBXO46,
PANK4, FASTKD3, RALGPS2, CDC6, WIPF1, MCM2, PFN1, CELF1, MADCAM1, SEPTIN9, PAGE2B, POC5, CD28, IGKV2D-28, PET100, PPIAP7, FLT3, MIR922, PPIAP31, ZBTB34, RPL39P, VPS39, UXT, CLEC7A, TRAV24,
LMO2, ALG6, IRAK3, FCHO1, TP53I13, IGHV2-5, CAPZA1, CSF2RB, MED18, CABP5, IGBP1-AS1, IGKV3OR2-268, DEFA1B, TNFAIP1, RNF167, HAVCR2, IGLV3-25, ICOS, MFSD1, TRGC2, SLC12A3, LARP4B, DYSF, RBM14, EEF1A1P31,
TRAV17, H4C12, NOP10, CPSF4, IGLV2-33, ACCS, CFL1P6, CDC42SE1, CEACAMP3, UBTF, COPE, TRBV10-2, OR2X1P, HS1BP3-IT1, CLEC3B, GNB2, IGKV1-13, BID, FSCN1, LINGO3, IGHV1-2, SLC13A5, SUSD6, SLC36A3, CCR4,
GRB10, IGHV3-22, CHST15, P2RY10, SLFN12L, XAF1, IGKV1-33, SNORA30, IGLV1-51, DDX5, MRPL52, STAT4, KLHL12, IGHV7-27, ADGRE5, ZBTB40, TRAV13-1, TRBV4-2, TRAV8-6, RPL27A, MRPL28, RBM48, IGLV3-27, CNOT9, ARHGAP15,
GABRB2, UBXN11, NUTM2E, MCEMP1, GPX1P1, NOC4L, SCRT2, TEX11, OR2L5, SIRT6, PFKFB4, VPREB1, TRBV30, SYVN1, MIR598, GATA1, ITIH1, ANKRD36BP2, ARL16, TRAV1-1, TMEM127, RAD9A, PFAS, CNOT10, SOCS1,
PRPF31, HCG24, NBPF17P, NCK2, GIPC2, NTHL1, TRAV38-1, ZAR1L, RPS28, GFI1, IGLV5-45, PPP2R3C, SIGLEC15, FNDC3CP, ZNF296, IGKV3-7, ZCCHC10, FAM157C, PPP5C, CLK3, MORC2-AS1, RPL21P28, CYTIP, RAP2B, ZNF217,
HEXD, IL27, SNORA65, SLC49A3, PLD3, QSOX2, HSH2D, NUBP2, STK32C, OR5BB1P, MED26, PTPN22, VARS1, HLA-E, U2AF1L4, MOGS, PRAMEF14, C2CD2, TRBV6-5, UBE2Q1-AS1, NT5C, ART4, RAB37, MAPK6P4, HINFP,
ANAPC2, TRAV21, SNRNP40, ASCL4, SCN9A, FBXL15, FCRL4, CTRL, BAZ1A, LRRC45, PNKP, SNORD89, AFAP1L2, TRAV10, TRBV9, SOD1P3, CD101, INTS6-AS1, DAGLB, IFIT1P1, FCGR1A, ZNF124, IFNA6, NPFF, ZBTB32,
AGTRAP, IFITM2, APBA2, MAP3K15, BCL2A1, HPS6, OR52K2, OR13A1, ZNF354A, LINC00920, RPS19, PYCR2, CTSL, LY86-AS1, PKD1L1-AS1, AKIP1, TRBV7-3, H2BC16P, NUBP1, MGAT5, GPCPD1, PYY2, GBP4, AGAP4, TUBB1,
CFAP97D1, TNFRSF17, TRAV3, RPS19P3, HNRNPA1P2, ARPC5, TRAV23DV6, CD80, RPL7P50, RXRB, KCNB2, CLEC10A, OR52N2, MIR943, TRAV8-1, IGHE, CYCSP2, TPO, HTT-AS, H2BC12, FAM186A, PGBD4P5, DPAGT1, PTPRE, TCL6
